Gene list: oocyte differentiation (GO:0009994)
Species: Danio rerio
Database: FishEnrichr library GO Biological Process GeneRIF Predicted zscore
Set type: genes predicted for the term from their co-expression with genes already linked to it

Genes (73):
anln, dtl, aspm, ubr3, sptan1, kdr, tnpo2a, brca2, kmt2a, hmmr, il6st, pard6gb, pik3c2b, nrp2b, bmp15, top2a, heg1, pi4kaa, ambra1b, cdh5, rock2a, micall2a, lmo7b, slc16a3b, trpv4,
clcn2b, mxtx2, sox19b, micall2b, ldb2a, myo18ab, plxnb2a.1, mylipa, lnx2b, ccnb2, mical2a, diaph2, urb2, slc25a25a, myh9a, mid1ip1l, myh10, hspa5, asz1, dysf, hspg2, chd8, kif11, ccnb1, ninl,
irag2, eng, sass6, rab8a, jmjd6, ippk, ca15b, bmb, ahctf1, plk1, notch1b, ncapd2, ppp2r3a, pak4, vclb, caprin2, ctsba, dnmt1, zbtb4, itpr3, epcam, tgfb2, cyp11a1.1
